Organism: Homo sapiens
Source: KEA3, PIPs library
Content: binding partners predicted by PIPs

Interacting proteins (134):
- PIM1 (Pim-1 proto-oncogene, serine/threonine kinase)
- FLT1 (fms related receptor tyrosine kinase 1)
- BTAF1 (B-TFIID TATA-box binding protein associated factor 1)
- VAV1 (vav guanine nucleotide exchange factor 1)
- YWHAB (tyrosine 3-monooxygenase/tryptophan 5-monooxygenase activation protein beta)
- GSN (gelsolin)
- STAT5A (signal transducer and activator of transcription 5A)
- STYXL1 (serine/threonine/tyrosine interacting like 1)
- RIN3 (Ras and Rab interactor 3)
- FOS (Fos proto-oncogene, AP-1 transcription factor subunit)
- HNRNPK (heterogeneous nuclear ribonucleoprotein K)
- WAS (WASP actin nucleation promoting factor)
- SHC3 (SHC adaptor protein 3)
- JAK2 (Janus kinase 2)
- NCK1 (NCK adaptor protein 1)
- SOS1 (SOS Ras/Rac guanine nucleotide exchange factor 1)
- SLA2 (Src like adaptor 2)
- GSR (glutathione-disulfide reductase)
- PLD2 (phospholipase D2)
- JAK1 (Janus kinase 1)
- SH2B3 (SH2B adaptor protein 3)
- LCK (LCK proto-oncogene, Src family tyrosine kinase)
- CSNK2A1 (casein kinase 2 alpha 1)
- SHC2 (SHC adaptor protein 2)
- EEF1A1 (eukaryotic translation elongation factor 1 alpha 1)
- CD33 (CD33 molecule)
- RPA2 (replication protein A2)
- WIPF1 (WAS/WASL interacting protein family member 1)
- SKAP2 (src kinase associated phosphoprotein 2)
- S100B (S100 calcium binding protein B)
- EGFR (epidermal growth factor receptor)
- STAT6 (signal transducer and activator of transcription 6)
- EPHB2 (EPH receptor B2)
- GPI (glucose-6-phosphate isomerase)
- BMX (BMX non-receptor tyrosine kinase)
- TXK (TXK tyrosine kinase)
- SH3KBP1 (SH3 domain containing kinase binding protein 1)
- YES1 (YES proto-oncogene 1, Src family tyrosine kinase)
- CCT4 (chaperonin containing TCP1 subunit 4)
- CHST7 (carbohydrate sulfotransferase 7)
- BCR (BCR activator of RhoGEF and GTPase)
- TLK1 (tousled like kinase 1)
- LYN (LYN proto-oncogene, Src family tyrosine kinase)
- SOCS3 (suppressor of cytokine signaling 3)
- SH2D1A (SH2 domain containing 1A)
- RAC2 (Rac family small GTPase 2)
- PDGFRB (platelet derived growth factor receptor beta)
- TYK2 (tyrosine kinase 2)
- PTPN6 (protein tyrosine phosphatase non-receptor type 6)
- SRC (SRC proto-oncogene, non-receptor tyrosine kinase)
- CRKL (CRK like proto-oncogene, adaptor protein)
- GRAP (GRB2 related adaptor protein)
- CAV1 (caveolin 1)
- PTPN12 (protein tyrosine phosphatase non-receptor type 12)
- TRAF2 (TNF receptor associated factor 2)
- WIPF2 (WAS/WASL interacting protein family member 2)
- BTK (Bruton tyrosine kinase)
- CNN2 (calponin 2)
- GMIP (GEM interacting protein)
- RPS6KA6 (ribosomal protein S6 kinase A6)
- PKN3 (protein kinase N3)
- MYH9 (myosin heavy chain 9)
- VASP (vasodilator stimulated phosphoprotein)
- THOP1 (thimet oligopeptidase 1)
- RAP1A (RAP1A, member of RAS oncogene family)
- ICAM3 (intercellular adhesion molecule 3)
- ACTG1 (actin gamma 1)
- CTTN (cortactin)
- S100A9 (S100 calcium binding protein A9)
- H3-4 (H3.4 histone, cluster member)
- FNBP1 (formin binding protein 1)
- SLA (Src like adaptor)
- CSF1R (colony stimulating factor 1 receptor)
- IFNGR1 (interferon gamma receptor 1)
- KLK3 (kallikrein related peptidase 3)
- MATK (megakaryocyte-associated tyrosine kinase)
- ELMO1 (engulfment and cell motility 1)
- KHDRBS1 (KH RNA binding domain containing, signal transduction associated 1)
- DDX41 (DEAD-box helicase 41)
- CDC42 (cell division cycle 42)
- CBL (Cbl proto-oncogene)
- CFL2 (cofilin 2)
- BLNK (B cell linker)
- IGF1R (insulin like growth factor 1 receptor)
- GRB10 (growth factor receptor bound protein 10)
- FGR (FGR proto-oncogene, Src family tyrosine kinase)
- TEC (tec protein tyrosine kinase)
- LRRC7 (leucine rich repeat containing 7)
- PTK2B (protein tyrosine kinase 2 beta)
- LILRB1 (leukocyte immunoglobulin like receptor B1)
- STAT1 (signal transducer and activator of transcription 1)
- HCLS1 (hematopoietic cell-specific Lyn substrate 1)
- PRKAA1 (protein kinase AMP-activated catalytic subunit alpha 1)
- CFL1 (cofilin 1)
- ITK (IL2 inducible T cell kinase)
- KDR (kinase insert domain receptor)
- STAT3 (signal transducer and activator of transcription 3)
- MAP2K5 (mitogen-activated protein kinase kinase 5)
- STAT5B (signal transducer and activator of transcription 5B)
- RAC1 (Rac family small GTPase 1)
- ABL2 (ABL proto-oncogene 2, non-receptor tyrosine kinase)
- ZAP70 (zeta chain of T cell receptor associated protein kinase 70)
- INSR (insulin receptor)
- PRKCQ (protein kinase C theta)
- NCK2 (NCK adaptor protein 2)
- SH3BP2 (SH3 domain binding protein 2)
- GRB2 (growth factor receptor bound protein 2)
- FYN (FYN proto-oncogene, Src family tyrosine kinase)
- RGS2 (regulator of G protein signaling 2)
- CAP1 (cyclase associated actin cytoskeleton regulatory protein 1)
- SYK (spleen associated tyrosine kinase)
- KIT (KIT proto-oncogene, receptor tyrosine kinase)
- FXR1 (FMR1 autosomal homolog 1)
- VCAN (versican)
- PPP1CB (protein phosphatase 1 catalytic subunit beta)
- PRKDC (protein kinase, DNA-activated, catalytic subunit)
- GLG1 (golgi glycoprotein 1)
- WASL (WASP like actin nucleation promoting factor)
- GIT1 (GIT ArfGAP 1)
- DOK1 (docking protein 1)
- LAT (linker for activation of T cells)
- FOSL2 (FOS like 2, AP-1 transcription factor subunit)
- DSTN (destrin, actin depolymerizing factor)
- LCP2 (lymphocyte cytosolic protein 2)
- ITSN2 (intersectin 2)
- PSTPIP1 (proline-serine-threonine phosphatase interacting protein 1)
- ABL1 (ABL proto-oncogene 1, non-receptor tyrosine kinase)
- ARPC1B (actin related protein 2/3 complex subunit 1B)
- CSK (C-terminal Src kinase)
- PRKCG (protein kinase C gamma)
- RAPGEF6 (Rap guanine nucleotide exchange factor 6)
- HSPB8 (heat shock protein family B (small) member 8)
- RASA1 (RAS p21 protein activator 1)
- SELE (selectin E)

Kinase: HCK (HCK proto-oncogene, Src family tyrosine kinase)
